# Regulatory T(Treg) cell, Nasopharynx, Nasopharyngeal Cancer

Organism: Homo sapiens
Source: CellMarker 2.0
Tissue: Nasopharynx
Condition: Nasopharyngeal Cancer

Marker genes (1):
- FOXP3 (forkhead box P3): experiment (PMID 33750785)

Cell Ontology: CL:0000815
Papers: Comprehensive single-cell sequencing reveals the stromal dynamics and tumor-specific characteristics in the microenvironment of nasopharyngeal carcinoma. Nature communications 2021 (PMID 33750785)
